Organism: Mus musculus
Source: Mouse Genome Informatics, Mammalian Phenotype annotations of single-gene genotypes

Genes whose perturbation gives this phenotype (2):
- Fscn2 (fascin actin-bundling protein 2): Fscn2<em1Fhan>/Fscn2<em1Fhan> PMID:30082328
- Epg5 (ectopic P-granules 5 autophagy tethering factor): Epg5<tm1Ygz>/Epg5<tm1Ygz> PMID:27715390

Further genes annotated to more specific terms (77):
- Agpat3 (1-acylglycerol-3-phosphate O-acyltransferase 3)
- Arsg (arylsulfatase G)
- Asrgl1 (asparaginase like 1)
- Atp1b2 (ATPase, Na+/K+ transporting, beta 2 polypeptide)
- Atp8a2 (ATPase, aminophospholipid transporter-like, class I, type 8A, member 2)
- Atxn7 (ataxin 7)
- Bsg (basigin)
- C1qtnf5 (C1q and tumor necrosis factor related protein 5)
- Cabp4 (calcium binding protein 4)
- Cep290 (centrosomal protein 290)
- Cep78 (centrosomal protein 78)
- Cerkl (ceramide kinase-like)
- Cfap418 (cilia and flagella associated protein 418)
- Chd7 (chromodomain helicase DNA binding protein 7)
- Chm (CHM Rab escort protein)
- Cln8 (CLN8 transmembrane ER and ERGIC protein)
- Cngb1 (cyclic nucleotide gated channel beta 1)
- Cngb3 (cyclic nucleotide gated channel beta 3)
- Crb1 (crumbs family member 1, photoreceptor morphogenesis associated)
- Crx (cone-rod homeobox)
- Cx3cr1 (C-X3-C motif chemokine receptor 1)
- Cyp4v3 (cytochrome P450, family 4, subfamily v, polypeptide 3)
- Elovl4 (ELOVL fatty acid elongase 4)
- Fam151b (family with sequence similarity 151, member B)
- Gnat1 (G protein subunit alpha transducin 1)
- Gngt1 (guanine nucleotide binding protein (G protein), gamma transducing activity polypeptide 1)
- Grk1 (G protein-coupled receptor kinase 1)
- Guca1a (guanylate cyclase activator 1a (retina))
- Irs2 (insulin receptor substrate 2)
- Kcnb1 (potassium voltage gated channel, Shab-related subfamily, member 1)
- Kcnv2 (potassium channel, subfamily V, member 2)
- Lamb2 (laminin, beta 2)
- Lca5 (Leber congenital amaurosis 5 (human))
- Lrat (lecithin-retinol acyltransferase (phosphatidylcholine-retinol-O-acyltransferase))
- Lztfl1 (leucine zipper transcription factor-like 1)
- Mef2d (myocyte enhancer factor 2D)
- Mfsd2a (MFSD2 lysolipid transporter A, lysophospholipid)
- Mirc40
- Msi1 (musashi RNA-binding protein 1)
- Mtnr1a (melatonin receptor 1A)
- Naglu (alpha-N-acetylglucosaminidase (Sanfilippo disease IIIB))
- Nphp4 (nephronophthisis 4 (juvenile) homolog (human))
- nr (nervous)
- Nr2e3 (nuclear receptor subfamily 2, group E, member 3)
- Nrl (neural retina leucine zipper gene)
- Nxnl2 (nucleoredoxin-like 2)
- Oat (ornithine aminotransferase)
- Pcare (photoreceptor cilium actin regulator)
- Pde6a (phosphodiesterase 6A, cGMP-specific, rod, alpha)
- Pde6d (phosphodiesterase 6D, cGMP-specific, rod, delta)
- Pfdn5 (prefoldin 5)
- Ppargc1a (peroxisome proliferative activated receptor, gamma, coactivator 1 alpha)
- Prcd (photoreceptor disc component)
- Prom1 (prominin 1)
- Prph2 (peripherin 2)
- Ptpn6 (protein tyrosine phosphatase, non-receptor type 6)
- Rab28 (RAB28, member RAS oncogene family)
- Rbp3 (retinol binding protein 3, interstitial)
- Rbp4 (retinol binding protein 4, plasma)
- Rdh12 (retinol dehydrogenase 12)
- Rho (rhodopsin)
- Rom1 (rod outer segment membrane protein 1)
- Rp1 (retinitis pigmentosa 1 (human))
- Rp1l1 (retinitis pigmentosa 1 homolog like 1)
- Rpe65 (retinal pigment epithelium 65)
- Rpgr (retinitis pigmentosa GTPase regulator)
- Rs1 (retinoschisis (X-linked, juvenile) 1 (human))
- Saxo6 (stabilizer of axonemal microtubules 6)
- Sdccag8 (serologically defined colon cancer antigen 8)
- Slc24a1 (solute carrier family 24 (sodium/potassium/calcium exchanger), member 1)
- Slc4a7 (solute carrier family 4, sodium bicarbonate cotransporter, member 7)
- Slc7a14 (solute carrier family 7 (cationic amino acid transporter, y+ system), member 14)
- Stra6 (stimulated by retinoic acid gene 6)
- Syne2 (spectrin repeat containing, nuclear envelope 2)
- Tulp1 (TUB like protein 1)
- Ush2a (usherin)
- Whrn (whirlin)

Phenotype: abnormal photoreceptor outer segment size
deviation from the average range of photoreceptor outer segment size for an organism
Identifier: MP:0020811
Parent terms: is a abnormal photoreceptor outer segment morphology
Child terms with annotated genes: short photoreceptor outer segment (76); long photoreceptor outer segment (2); abnormal photoreceptor outer segment diameter (1)
